Organism: Homo sapiens
Source: Harmonizome dataset GO Biological Process Annotations 2015
Set type: biological process

Genes (28):
ATM CPSF2 CPSF3 DCP2 ERI1 EXOSC10 EXOSC4 LSM1 LSM10 LSM11 MTPAP NCBP1 NCBP2 SLBP SNRPB SNRPD3 SNRPE SNRPF SNRPG SSB TENT2 TENT4B TUT1 TUT4 TUT7
UPF1 XRN1 ZNF473

Set: histone mrna metabolic process
The chemical reactions and pathways involving an mRNA encoding a histone. (Gene Ontology, GO_0008334)
Link: http://amigo.geneontology.org/amigo/term/GO:0008334
